Organism: Candida albicans SC5314
Source: Gene Ontology annotations
Aspect: molecular function
Evidence codes: IBA biological aspect of ancestor

Genes annotated directly (1):
- CAALFM_C113030CA: enables, IBA

GO term: cysteine-tRNA ligase activity
Catalysis of the reaction: ATP + L-cysteine + tRNA(Cys) = AMP + diphosphate + L-cysteinyl-tRNA(Cys).
Identifier: GO:0004817
Synonyms: cysteinyl-tRNA synthetase activity
Parent terms: is a aminoacyl-tRNA ligase activity
